Cell type: Fibroblast, Vagina
Species: Homo sapiens
Database: CellMarker 2.0
Cell Ontology: CL:0000057
Papers: Single-cell transcriptome profiling of the vaginal wall in women with severe anterior vaginal prolapse. Nature communications 2021 (PMID 33397933)
Tissue: Vagina
Condition: normal

Marker genes (2):
- FBLN1 (fibulin 1): experiment (PMID 33397933)
- LUM (lumican): experiment (PMID 33397933)
